Organism: Homo sapiens
Source: DSigDB
Evidence: text mining of abstracts

Genes named with it (1):
- ALDH5A1 (aldehyde dehydrogenase 5 family member A1): PMID 23742746, 21612881, 20018576, 20973619, 20973619, 23430864

Compound: 4-Hydroxybutanoic acid
